Motor Cortex-cluster-RORB+ LNX2+ Layer 3-5 Glutamatergic Neuron
Homo sapiens, Enrichr library Azimuth 2023

Set type: marker genes of a cell type
Resource: https://azimuth.hubmapconsortium.org/

Genes (9):
- CHN2 (chimerin 2)
- COL11A1 (collagen type XI alpha 1 chain)
- GRM7 (glutamate metabotropic receptor 7)
- LNX2 (ligand of numb-protein X 2)
- LRRK1 (leucine rich repeat kinase 1)
- NTM (neurotrimin)
- PCP4 (Purkinje cell protein 4)
- RGS6 (regulator of G protein signaling 6)
- TAFA1 (TAFA chemokine like family member 1)
